Gene list: Autism risk genes, SFARI score 3
Species: Homo sapiens
Database: SFARI Gene

Genes (228):
- TFB2M: rare single gene mutation; 1 reports
- ZNF532: rare single gene mutation; 4 reports
- MYLK: rare single gene mutation; 5 reports
- RPH3A: rare single gene mutation, functional; 8 reports
- ATP9A: rare single gene mutation, syndromic; 6 reports
- RFX4: rare single gene mutation, syndromic, functional; 3 reports
- ASB9: genetic association; 1 reports
- FXN: rare single gene mutation; 2 reports
- CTR9: rare single gene mutation, syndromic; 9 reports
- HTR3C: rare single gene mutation, genetic association; 8 reports
- CSNK1G1: rare single gene mutation, syndromic; 3 reports
- NEDD4: rare single gene mutation, functional; 4 reports
- TRPC5: rare single gene mutation; 10 reports
- GLI3: rare single gene mutation, syndromic; 7 reports
- PC: rare single gene mutation; 9 reports
- LMTK3: rare single gene mutation, functional; 6 reports
- VWA7: rare single gene mutation; 3 reports
- HCN1 (hyperpolarization activated cyclic nucleotide gated potassium channel 1): rare single gene mutation, genetic association; 15 reports
- KNG1 (kininogen 1): rare single gene mutation; 2 reports
- ARHGAP30: rare single gene mutation; 3 reports
- KCNC2: rare single gene mutation; 15 reports
- CAT: rare single gene mutation, functional; 4 reports
- DPYSL5: rare single gene mutation, syndromic; 3 reports
- NMT1: rare single gene mutation; 4 reports
- MSL2: rare single gene mutation, syndromic; 7 reports
- CACNB1: rare single gene mutation; 3 reports
- CDON: rare single gene mutation; 5 reports
- CSMD2 (CUB and Sushi multiple domains 2): rare single gene mutation, genetic association; 9 reports
- RALGAPA1: rare single gene mutation; 7 reports
- ZNF536 (zinc finger protein 536): rare single gene mutation, genetic association, functional; 11 reports
- SCGN: rare single gene mutation, functional; 4 reports
- DGKI: rare single gene mutation, genetic association; 5 reports
- ADCY1: rare single gene mutation; 4 reports
- FRMD5: rare single gene mutation, syndromic, functional; 6 reports
- ATXN2: rare single gene mutation; 3 reports
- MAN1B1: rare single gene mutation, syndromic; 8 reports
- SYCE1: rare single gene mutation; 3 reports
- FRYL (FRY like transcription coactivator): rare single gene mutation, syndromic; 10 reports
- ARID1A: rare single gene mutation, syndromic, functional; 9 reports
- BACE1: rare single gene mutation, functional; 4 reports
- MKRN1: rare single gene mutation, functional; 4 reports
- PTPRS: rare single gene mutation, functional; 10 reports
- BRINP3: rare single gene mutation, genetic association, functional; 4 reports
- USP24: rare single gene mutation, genetic association; 12 reports
- KLF7: rare single gene mutation, functional; 15 reports
- NXF1: rare single gene mutation; 2 reports
- FLNA: rare single gene mutation, syndromic, functional; 13 reports
- XRCC6: rare single gene mutation; 2 reports
- CERT1: rare single gene mutation, syndromic; 9 reports
- DNAJC5: rare single gene mutation, functional; 5 reports
- RICTOR: rare single gene mutation; 4 reports
- HNRNPL (heterogeneous nuclear ribonucleoprotein L): rare single gene mutation; 2 reports
- WWP1: rare single gene mutation; 2 reports
- ABL2 (ABL proto-oncogene 2, non-receptor tyrosine kinase): rare single gene mutation, functional; 10 reports
- POLR2A (RNA polymerase II subunit A): rare single gene mutation, syndromic; 13 reports
- EIF3F: rare single gene mutation; 8 reports
- HTR2C: genetic association, functional; 2 reports
- METTL14: rare single gene mutation, functional; 8 reports
- ENOX2: rare single gene mutation, genetic association; 2 reports
- KCNA2: rare single gene mutation; 12 reports
- TGM1: rare single gene mutation; 4 reports
- MAST1: rare single gene mutation, syndromic; 5 reports
- PIK3CA: rare single gene mutation, syndromic; 12 reports
- DHX9: rare single gene mutation, syndromic; 5 reports
- NPAS3: rare single gene mutation, functional; 9 reports
- ZBTB47: rare single gene mutation; 2 reports
- ZFX: rare single gene mutation, syndromic; 5 reports
- CDK5RAP2: rare single gene mutation, syndromic; 14 reports
- RAB11FIP4: rare single gene mutation, genetic association; 3 reports
- CYFIP2: rare single gene mutation, functional; 10 reports
- CAMK2D: rare single gene mutation, syndromic; 4 reports
- RAPGEF2: rare single gene mutation, functional; 5 reports
- ASB11: rare single gene mutation, genetic association, functional; 5 reports
- KMT2B (lysine methyltransferase 2B): rare single gene mutation, syndromic; 13 reports
- SENP1: rare single gene mutation; 3 reports
- PJA1: syndromic; 1 reports
- WDR37: rare single gene mutation, syndromic; 6 reports
- PRR25: rare single gene mutation; 2 reports
- TSPYL2: rare single gene mutation, functional; 7 reports
- PHF14: rare single gene mutation, syndromic; 7 reports
- AGAP5 (ArfGAP with GTPase domain, ankyrin repeat and PH domain 5): rare single gene mutation; 2 reports
- PKD1: rare single gene mutation; 10 reports
- ARHGEF2: rare single gene mutation, syndromic; 9 reports
- KCNH7: rare single gene mutation, genetic association, functional; 11 reports
- KMT2D (lysine methyltransferase 2D): rare single gene mutation, syndromic; 14 reports
- ITGA8: rare single gene mutation; 7 reports
- ZNF644: rare single gene mutation; 4 reports
- CUL4B: rare single gene mutation; 5 reports
- GSPT2: rare single gene mutation, syndromic; 5 reports
- CDK19: rare single gene mutation, syndromic; 7 reports
- MYO7A (myosin VIIA): rare single gene mutation; 5 reports
- SLC9A1: rare single gene mutation; 8 reports
- USP30: rare single gene mutation; 3 reports
- SYP: rare single gene mutation; 6 reports
- IRX5: rare single gene mutation, syndromic; 3 reports
- NPTN: rare single gene mutation; 3 reports
- MYOCD: rare single gene mutation; 3 reports
- RIMS2: rare single gene mutation, syndromic, genetic association; 8 reports
- TRPM7 (transient receptor potential cation channel subfamily M member 7): rare single gene mutation; 8 reports
- GABRG2: rare single gene mutation, genetic association; 12 reports
- USP27X (ubiquitin specific peptidase 27 X-linked): rare single gene mutation; 7 reports
- FBXL13: rare single gene mutation; 3 reports
- PTCH1: rare single gene mutation, syndromic, functional; 15 reports
- FGF13: rare single gene mutation, syndromic, genetic association; 4 reports
- TNPO3: rare single gene mutation; 9 reports
- SRSF1: rare single gene mutation, syndromic; 4 reports
- MAPK8IP1 (mitogen-activated protein kinase 8 interacting protein 1): rare single gene mutation; 4 reports
- TRIM32 (tripartite motif containing 32): rare single gene mutation, functional; 5 reports
- GPC5: rare single gene mutation; 9 reports
- NCAPH2: rare single gene mutation; 2 reports
- ABCA2: rare single gene mutation; 8 reports
- NPFFR2: rare single gene mutation; 7 reports
- HECTD1: rare single gene mutation; 7 reports
- GRB10: rare single gene mutation, functional; 12 reports
- TBX22: rare single gene mutation; 2 reports
- VCP: rare single gene mutation, functional; 7 reports
- TCEAL1: rare single gene mutation, syndromic; 5 reports
- KDM3A: rare single gene mutation; 4 reports
- TNS2: rare single gene mutation; 4 reports
- TMEM134: rare single gene mutation; 3 reports
- LAS1L: rare single gene mutation, syndromic; 7 reports
- MACF1: rare single gene mutation, syndromic, functional; 13 reports
- FGF14 (fibroblast growth factor 14): rare single gene mutation; 2 reports
- KIZ: genetic association, functional; 2 reports
- SSR4: rare single gene mutation, syndromic; 4 reports
- DNM1: rare single gene mutation; 12 reports
- CDH2 (cadherin 2): rare single gene mutation, syndromic; 8 reports
- CHST2: rare single gene mutation; 3 reports
- GABRA2: rare single gene mutation, functional; 7 reports
- EPHB1: rare single gene mutation; 10 reports
- SNCAIP: rare single gene mutation; 3 reports
- PEBP4: rare single gene mutation; 2 reports
- U2AF2: rare single gene mutation, syndromic; 8 reports
- PRPF19: rare single gene mutation; 3 reports
- CRMP1: rare single gene mutation, functional; 9 reports
- PABPC1: rare single gene mutation, syndromic; 6 reports
- POLR3A: rare single gene mutation, syndromic; 14 reports
- PLAA: rare single gene mutation, syndromic, functional; 8 reports
- PDE3B: rare single gene mutation; 8 reports
- SCN3A (sodium voltage-gated channel alpha subunit 3): rare single gene mutation; 15 reports
- NKX2-2: genetic association, functional; 2 reports
- UGGT1: rare single gene mutation, syndromic; 5 reports
- TRPC4: rare single gene mutation, genetic association, functional; 6 reports
- H3-3B: rare single gene mutation, syndromic, genetic association, functional; 8 reports
- DENND2B: rare single gene mutation, syndromic; 6 reports
- KCNA3: rare single gene mutation; 2 reports
- ALDH1L1: rare single gene mutation; 7 reports
- UNC5D: rare single gene mutation; 5 reports
- PPFIA3: rare single gene mutation, syndromic, functional; 8 reports
- MAP4K1: rare single gene mutation; 6 reports
- BAIAP2L1: rare single gene mutation; 6 reports
- KDM2A: rare single gene mutation, syndromic; 11 reports
- TLN2: rare single gene mutation, functional; 9 reports
- EIF5A (eukaryotic translation initiation factor 5A): rare single gene mutation, syndromic; 4 reports
- EIF4G1: rare single gene mutation, functional; 4 reports
- CXXC5: rare single gene mutation, functional; 5 reports
- YWHAZ: rare single gene mutation, syndromic, genetic association, functional; 16 reports
- KAT6B: rare single gene mutation, syndromic, functional; 14 reports
- CHM: rare single gene mutation; 8 reports
- YWHAG: rare single gene mutation, syndromic; 15 reports
- TRAPPC2L: rare single gene mutation, syndromic; 4 reports
- ADGRB1: rare single gene mutation, functional; 11 reports
- IKZF1: rare single gene mutation; 7 reports
- FRRS1L: rare single gene mutation; 2 reports
- KCNH1: rare single gene mutation; 6 reports
- LARP1: rare single gene mutation; 4 reports
- PPP2R5C: rare single gene mutation, syndromic, genetic association; 5 reports
- SPTAN1: rare single gene mutation; 13 reports
- SENP6: rare single gene mutation; 4 reports
- MAST3 (microtubule associated serine/threonine kinase 3): rare single gene mutation, functional; 9 reports
- CAPZA2: rare single gene mutation; 3 reports
- NAA10: rare single gene mutation, syndromic; 14 reports
- VPS54: rare single gene mutation; 3 reports
- KDM1A: rare single gene mutation, functional; 6 reports
- ATP2B1: rare single gene mutation, syndromic; 3 reports
- PPP2R1A: rare single gene mutation, syndromic; 6 reports
- RFX7 (regulatory factor X7): rare single gene mutation, syndromic; 4 reports
- CUL2: rare single gene mutation; 5 reports
- ZFYVE9: rare single gene mutation, functional; 6 reports
- MINK1: rare single gene mutation; 8 reports
- COL12A1: rare single gene mutation; 9 reports
- SH3RF1: rare single gene mutation, functional; 6 reports
- ZEB2: rare single gene mutation, syndromic; 8 reports
- CHD4: rare single gene mutation, syndromic, functional; 8 reports
- PLPPR4: rare single gene mutation, functional; 7 reports
- CBX4: rare single gene mutation; 3 reports
- PLEKHA8: rare single gene mutation; 2 reports
- HACE1: rare single gene mutation, syndromic; 13 reports
- RAP1A: rare single gene mutation, functional; 4 reports
- IGF1: rare single gene mutation, functional; 8 reports
- PRPF8: rare single gene mutation, syndromic; 12 reports
- MAPT: rare single gene mutation, genetic association, functional; 5 reports
- PSMC5: rare single gene mutation, syndromic; 4 reports
- SLFN5: rare single gene mutation; 4 reports
- PTDSS1 (phosphatidylserine synthase 1): rare single gene mutation, syndromic; 6 reports
- BPTF: rare single gene mutation, syndromic; 10 reports
- KCNN2: rare single gene mutation; 5 reports
- CSMD3 (CUB and Sushi multiple domains 3): rare single gene mutation, functional; 11 reports
- CLIP2: rare single gene mutation, genetic association; 2 reports
- TRPM6: rare single gene mutation; 6 reports
- BCL11B (BCL11 transcription factor B): rare single gene mutation, syndromic, functional; 12 reports
- MSRA (methionine sulfoxide reductase A): rare single gene mutation, genetic association, functional; 13 reports
- KCNH5: rare single gene mutation, functional; 6 reports
- SLC1A2: rare single gene mutation, genetic association, functional; 12 reports
- ADGRL1: rare single gene mutation, syndromic; 5 reports
- PPP3CA: rare single gene mutation, syndromic; 15 reports
- ZFHX4 (zinc finger homeobox 4): rare single gene mutation, syndromic; 5 reports
- CTPS1: rare single gene mutation; 3 reports
- CHD9: rare single gene mutation; 8 reports
- PHLPP1: rare single gene mutation; 7 reports
- SLC23A1: rare single gene mutation; 7 reports
- ENPP1: rare single gene mutation; 5 reports
- TCF12: rare single gene mutation, syndromic; 10 reports
- CLTC (clathrin heavy chain): rare single gene mutation; 6 reports
- SYBU: rare single gene mutation; 1 reports
- PDHA1: rare single gene mutation, genetic association; 8 reports
- TBCB: rare single gene mutation; 3 reports
- LDLR: rare single gene mutation; 4 reports
- NASP: rare single gene mutation; 3 reports
- PUF60: rare single gene mutation, syndromic; 5 reports
- TRIM8: rare single gene mutation, syndromic; 7 reports
- FABP4: rare single gene mutation; 3 reports
- CBX1: rare single gene mutation, syndromic; 3 reports
- TRAP1: rare single gene mutation; 4 reports
- ZFHX3: rare single gene mutation, syndromic; 15 reports
- BSN: rare single gene mutation, genetic association, functional; 12 reports
- MSX2: rare single gene mutation, syndromic; 2 reports
- RSF1: rare single gene mutation, syndromic; 5 reports
